# galactosyltransferase activity

Organism: Rattus norvegicus
Source: Gene Ontology annotations
Aspect: molecular function
Evidence codes: IBA biological aspect of ancestor; IDA direct assay; IEA electronic annotation; ISO sequence orthology; ISS sequence or structural similarity

Catalysis of the transfer of a galactosyl group to an acceptor molecule, typically another carbohydrate or a lipid.

Genes annotated directly (8):
- A4galt (alpha 1,4-galactosyltransferase): enables, IDA PMID:10854428; ISS; IBA; ISO
- B3gnt6 (UDP-GlcNAc:betaGal beta-1,3-N-acetylglucosaminyltransferase 6): enables, IBA; IEA; ISO
- B4galt1 (beta-1,4-galactosyltransferase 1): enables, ISO
- B4galt2 (beta-1,4-galactosyltransferase 2): enables, IBA
- B4galt3 (beta-1,4-galactosyltransferase 3): enables, IBA; IEA; ISO
- B4galt4 (beta-1,4-galactosyltransferase 4): enables, IBA
- B4galt6 (beta-1,4-galactosyltransferase 6): enables, IEA; ISO
- B4galt7 (beta-1,4-galactosyltransferase 7): enables, ISO

Further genes annotated to more specific terms (21):
- A3galt2 (alpha 1,3-galactosyltransferase 2)
- Abo (ABO, alpha 1-3-N-acetylgalactosaminyltransferase and alpha 1-3-galactosyltransferase)
- Abo3 (histo-blood group ABO system transferase 3)
- B3galnt1 (beta-1,3-N-acetylgalactosaminyltransferase 1 (globoside blood group))
- B3galt1 (Beta-1,3-galactosyltransferase 1)
- B3galt2 (Beta-1,3-galactosyltransferase 2)
- B3galt4 (Beta-1,3-galactosyltransferase 4)
- B3galt5 (Beta-1,3-galactosyltransferase 5)
- B3galt6 (Beta-1,3-galactosyltransferase 6)
- B4galt5 (beta-1,4-galactosyltransferase 5)
- C1galt1 (core 1 synthase, glycoprotein-N-acetylgalactosamine 3-beta-galactosyltransferase, 1)
- Colgalt1 (collagen beta(1-O)galactosyltransferase 1)
- Colgalt2 (collagen beta(1-O)galactosyltransferase 2)
- Ggta1 (glycoprotein alpha-galactosyltransferase 1)
- Glt6d3 (glycosyltransferase 6 domain containing 3)
- Lalba (lactalbumin, alpha)
- Plod3 (procollagen-lysine, 2-oxoglutarate 5-dioxygenase 3)
- Qtgal (queuosine-tRNA galactosyltransferase)
- Ugt3a1 (UDP glycosyltransferase family 3 member A1)
- Ugt8 (UDP glycosyltransferase 8)
- Wdfy3 (WD repeat and FYVE domain containing 3)

Identifier: GO:0008378
Parent terms: is a hexosyltransferase activity
Child terms with annotated genes: alpha-1,3-galactosyltransferase activity (2); UDP-galactosyltransferase activity (28); beta-1,3-galactosyltransferase activity (6)
